oocyte
Danio rerio, Alliance of Genome Resources curated wild-type expression

A female germ cell that has entered meiosis.

Identifier: ZFA:0001109
Parent terms: is a anatomical entity; is a germ line cell; part of ovarian follicle
Child terms with annotated genes: oocyte stage II (91); oocyte stage III (85); oocyte stage I (94); oocyte stage IV (68); oocyte stage V (48)
Aspect: zebrafish anatomy

Genes expressed here (193):
- actn1: (Adult, RT-PCR) PMID:19842183
- actn2b: (Adult, RT-PCR) PMID:19842183
- actn3a: (Adult, RT-PCR) PMID:19842183
- actn3b: (Adult, RT-PCR) PMID:19842183
- acvr2ba: (Adult, RNA in situ) PMID:10459865
- adamts10 (ADAM metallopeptidase with thrombospondin type 1 motif, 10): (Adult, RT-PCR) PMID:25879701
- adamts12: (Adult, RT-PCR) PMID:25879701
- adamts14: (Adult, RT-PCR) PMID:25879701
- adamts15a: (Adult, RT-PCR) PMID:25879701
- adamts16: (Adult, RT-PCR) PMID:25879701
- adamts17: (Adult, RT-PCR) PMID:25879701
- adamts18: (Adult, RT-PCR) PMID:25879701
- adamts2a: (Adult, RT-PCR) PMID:25879701
- adamts3: (Adult, RT-PCR) PMID:25879701
- adamts5: (Adult, RT-PCR) PMID:25879701
- adamts6: (Adult, RT-PCR) PMID:25879701
- adamts7: (Adult, RT-PCR) PMID:25879701
- adamts8a (ADAM metallopeptidase with thrombospondin type 1 motif, 8a): (Adult, RT-PCR) PMID:25879701
- adamts9: (Adult, RNA in situ) PMID:25879701
- ahi1: (Adult, RNA in situ) PMID:16817020
- alg13: (Adult, RNA in situ) PMID:16469398
- alkbh4 (alkB homolog 4, lysine demethylase): (Adult, RT-PCR) PMID:28924386
- arl3b: (Adult, RT-PCR) PMID:35532311
- b4galt1: (Adult, RT-PCR) PMID:16904099
- bmi1a: (Juvenile:Days 30-44, RNA in situ) PMID:29985950
- bmp15: (Adult, RNA in situ) PMID:28856758; (Adult, RNA in situ) PMID:16210364; 1 more
- bmpr1aa: (Adult, northern) PMID:9834197; (Adult, RT-PCR) PMID:27642754
- bmpr1ab: (Adult, RT-PCR) PMID:27642754
- bmpr1ba: (Adult, RT-PCR) PMID:27642754
- bmpr1bb (bone morphogenetic protein receptor type 1Bb): (Adult, RT-PCR) PMID:27642754
- bnc1: (Juvenile:Days 30-44, RNA in situ) PMID:19956727
- brca2: (Adult, RNA in situ) PMID:20974951
- brd2a: (Adult, immunohistochemistry) PMID:28549975; (Adult, RNA in situ) PMID:18402692
- brd2b: (Adult, RNA in situ) PMID:18402692
- btbd2a: (Adult, RNA in situ) PMID:16936789
- btr22 (bloodthirsty-related gene family, member 22): (Adult, RT-PCR) PMID:25542153
- ccl25a: (Adult, RNA in situ) PMID:22842207
- ccnb1: (Adult, RNA in situ) PMID:16526958; (Adult, RT-PCR) PMID:19175933; 2 more
- cers2b (ceramide synthase 2b): (Adult, RNA in situ) PMID:28956531
- chsy1 (chondroitin sulfate synthase 1): (Adult, RNA in situ) PMID:21129727
- cth1: (Juvenile:Days 30-44, RNA in situ) PMID:10370129
- ctnnb2 (catenin, beta 2): (Adult, RNA in situ) PMID:32702011
- ctps1a: (Adult, immunohistochemistry) PMID:34129847
- cyp26a1 (cytochrome P450 family 26 subfamily A member 1): (Juvenile:Days 30-44, RNA in situ) PMID:24040125; (Adult, RNA in situ) PMID:24040125
- dazl: (Adult, RNA in situ) PMID:16526958; (Adult, RNA in situ) PMID:30086300
- dcc (DCC netrin 1 receptor): (Adult, RT-PCR) PMID:12351191
- ddx4: (Adult, RT-PCR) PMID:27642754
- dhfr: (Adult, RT-PCR) PMID:18056255
- dmrt1: (Adult, RNA in situ) PMID:15809088
- dmrt3a: (Adult, RNA in situ) PMID:18282142
- dmrta2: (Adult, RNA in situ) PMID:15474464
- dnal1: (Adult, RT-PCR) PMID:35532311
- dtymk: (Adult, protein function) PMID:35346037
- eed: (Juvenile:Days 30-44, RNA in situ) PMID:29985950
- elavl1a: (Adult, RT-PCR) PMID:24474627
- elovl5: (Adult, RT-PCR) PMID:19025614
- eml1: (Adult, RT-PCR) PMID:35532311
- ezh2 (enhancer of zeste 2 polycomb repressive complex 2 subunit): (Juvenile:Days 30-44, RNA in situ) PMID:29985950
- fsta: (Adult, RT-PCR) PMID:36469526
- fstb: (Adult, RT-PCR) PMID:36469526
- gamt: (Adult, immunohistochemistry) PMID:20409172
- gata4: (Adult, RNA in situ) PMID:31399485
- gba1: (Adult, protein function) PMID:31562193
- gba2: (Adult, protein function) PMID:31562193
- gdf3: (Adult, RNA in situ) PMID:35222539; (Adult, RNA in situ) PMID:19666827
- gdf9: (Adult, RT-PCR) PMID:36469526; (Adult, RT-PCR) PMID:19602521; 4 more
- gfer: (Adult, RT-PCR) PMID:22292055
- gnaq: (Adult, immunohistochemistry) PMID:36437928
- gnrh3: (Adult, immunohistochemistry) PMID:28400274
- gnrhr2: (Adult, RNA in situ) PMID:28400274
- gper1: (Adult, RT-PCR) PMID:18952087
- grifin: (Adult, RT-PCR) PMID:18448074
- grik2 (glutamate ionotropic receptor kainate type subunit 2): (Adult, RT-PCR) PMID:36011351
- gsc: (Adult, northern) PMID:8104775
- h2az2a: (Adult, RT-PCR) PMID:19025614
- haus3: (Adult, RT-PCR) PMID:26269593
- hdac8: (Adult, RT-PCR) PMID:30239720
- hoxa13b: (Adult, RT-PCR) PMID:35739109
- hoxa3a (homeobox A3a): (Adult, RT-PCR) PMID:35739109
- hoxb2a: (Adult, RT-PCR) PMID:35739109
- hoxb7a: (Adult, RT-PCR) PMID:35739109
- hoxc10a: (Adult, RT-PCR) PMID:35739109
- hoxc11a: (Adult, RT-PCR) PMID:35739109
- hoxc11b: (Adult, RT-PCR) PMID:35739109
- hoxc8a: (Adult, RT-PCR) PMID:35739109
- hoxd10a: (Adult, RT-PCR) PMID:35739109
- hprt1: (Adult, RT-PCR) PMID:18415940
- igf3: (Adult, western) PMID:21084715; (Adult, RT-PCR) PMID:21084715
- ight: (Adult, immunohistochemistry) PMID:33858963
- irx1a: (Adult, RNA in situ) PMID:31450023
- irx1b: (Adult, RNA in situ) PMID:31450023
- jak3: (Adult, RT-PCR) PMID:36291730
- k31: (Adult, RNA in situ) PMID:18366661
- katnb1: (Adult, RT-PCR) PMID:35532311
- kif26ab: (Adult, RT-PCR) PMID:35532311
- kif3a: (Adult, RT-PCR) PMID:27470972
- kif5bb (kinesin family member 5B, b): (Adult, RT-PCR) PMID:35532311
- klf6a: (Adult, RT-PCR) PMID:20430021
- lats1 (large tumor suppressor kinase 1): (Adult, RT-PCR) PMID:19842174
- lats2: (Adult, RT-PCR) PMID:19842174
- lgals1l1: (Adult, RT-PCR) PMID:14693912
- lgals2b: (Adult, RT-PCR) PMID:14693912
- lgals3b: (Adult, RT-PCR) PMID:14693912
- lgals9l1: (Adult, RT-PCR) PMID:14693912
- magoh (mago homolog, exon junction complex subunit): (Adult, RNA in situ) PMID:19666827
- map7d3: (Adult, RT-PCR) PMID:35532311
- mbnl1: (Adult, RT-PCR) PMID:18606240
- mbnl2: (Adult, RT-PCR) PMID:18606240
- mos: (Adult, RNA in situ) PMID:29507535
- myo15aa: (Adult, RT-PCR) PMID:35532311
- naa80: (Adult, RT-PCR) PMID:39384430
- nanog: (Adult, RNA in situ) PMID:32702011; (Adult, RNA in situ) PMID:35222539
- nanos3: (Adult, RNA in situ) PMID:17418113; (Adult, northern) PMID:11691838
- neo1a: (Adult, northern) PMID:12351191; (Adult, RT-PCR) PMID:12351191
- nlgn1: (Adult, RT-PCR) PMID:20034102
- nlgn2b: (Adult, RT-PCR) PMID:20034102
- nlgn3b: (Adult, RT-PCR) PMID:20034102
- nlgn4xa: (Adult, RT-PCR) PMID:20034102
- nlgn4xb: (Adult, RT-PCR) PMID:20034102
- npm2b (nucleophosmin/nucleoplasmin, 2b): (Juvenile:Days 45-89, RNA in situ) PMID:25009208
- nppc: (Adult, RT-PCR) PMID:29574150
- npr2: (Adult, RT-PCR) PMID:29574150; (Adult, immunohistochemistry) PMID:29574150
- nr5a1b: (Adult, RNA in situ) PMID:33724412
- nup214: (Adult, RNA in situ) PMID:31186352
- otpb: (Adult, RT-PCR) PMID:17074092
- pde3a: (Adult, RT-PCR) PMID:29574150
- pde3b: (Adult, RT-PCR) PMID:29574150
- pde4a: (Adult, RT-PCR) PMID:29574150
- pde4ba: (Adult, RT-PCR) PMID:29574150
- pde5aa: (Adult, RT-PCR) PMID:31654676
- pde5ab: (Adult, RT-PCR) PMID:31654676; (Adult, western) PMID:31654676; 1 more
- pde9aa: (Adult, RT-PCR) PMID:32826058
- pde9ab: (Adult, RT-PCR) PMID:32826058
- pde9ac: (Adult, RT-PCR) PMID:32826058
- per3: (Adult, RT-PCR) PMID:10894777
- pglyrp2: (Adult, RT-PCR) PMID:39888929; (Adult, RNA in situ) PMID:17892854; 1 more
- pglyrp5: (Adult, RNA in situ) PMID:17892854; (Adult, RT-PCR) PMID:39888929; 1 more
- pglyrp6: (Adult, RT-PCR) PMID:39888929
- pgr (progesterone receptor): (Adult, RT-PCR) PMID:27333837
- pgrmc1: (Adult, immunohistochemistry) PMID:25720537; (Adult, western) PMID:25720537; 1 more
- pgrmc2: (Adult, RT-PCR) PMID:31301284
- phc2a: (Juvenile:Days 30-44, RNA in situ) PMID:29985950
- piwil1: (Adult, immunohistochemistry) PMID:17418787
- pnpo: (Adult, RT-PCR) PMID:31616300
- poc5: (Adult, RT-PCR) PMID:29272404
- polq: (Adult, RT-PCR) PMID:26269593
- pou5f3: (Adult, RNA in situ) PMID:35222539
- ptena: (Adult, western) PMID:19515017
- ptprb: (Adult, RT-PCR) PMID:23251467
- rad21a: (Adult, RT-PCR) PMID:17567667
- rasgef1ba: (Adult, RT-PCR) PMID:17239665
- rasgef1bb: (Adult, RT-PCR) PMID:17239665
- rbm46: (Juvenile:Days 30-44, RNA in situ) PMID:33524105
- rbpms2a (RNA binding protein, mRNA processing factor 2a): (Adult, RNA in situ) PMID:29975683
- rbpms2b: (Adult, RNA in situ) PMID:29975683
- ror1: (Adult, RT-PCR) PMID:30242697
- rp2: (Adult, RNA in situ) PMID:26134862
- rpgrb: (Adult, RT-PCR) PMID:19955120; (Adult, RT-PCR) PMID:26431479
- runx2b: (Adult, RT-PCR) PMID:18246063
- sdcbp2: (Adult, RT-PCR) PMID:30383201
- shmt1: (Adult, RT-PCR) PMID:17664250; (Adult, western) PMID:17664250
- shmt2: (Adult, RT-PCR) PMID:17664250
- slit2: (Adult, RT-PCR) PMID:33994352
- smchd1: (Adult, RNA in situ) PMID:35739109
- socs9: (Adult, RT-PCR) PMID:39334830
- sox11b: (Adult, RNA in situ) PMID:10741422
- sox8b: (Adult, RNA in situ) PMID:15939378
- sox9b: (Juvenile:Days 30-44, RNA in situ) PMID:15939378
- spsb1: (Adult, RNA in situ) PMID:19184407
- spsb4a: (Adult, RNA in situ) PMID:19184407
- srfa: (Adult, RT-PCR) PMID:18415940
- st3gal5: (Adult, RT-PCR)
- stau2: (Adult, RT-PCR) PMID:16513105; (Adult, RNA in situ) PMID:16513105; 1 more
- stub1: (Adult, RT-PCR) PMID:34630034
- sult2st2: (Adult, RT-PCR) PMID:17045951
- sult2st3: (Adult, RT-PCR) PMID:17045951
- suz12a: (Juvenile:Days 30-44, RNA in situ) PMID:29985950
- tac3a: (Adult, RT-PCR) PMID:27580802
- tac3b: (Adult, RT-PCR) PMID:27580802
- tacr3a: (Adult, RT-PCR) PMID:27580802
- tacr3l: (Adult, RT-PCR) PMID:27580802
- tapt1b: (Adult, RT-PCR) PMID:35532311
- tle2a: (Adult, RNA in situ) PMID:32702011
- tle3a: (Adult, RNA in situ) PMID:32702011
- tle3b: (Adult, RNA in situ) PMID:32702011
- trim3a: (Adult, RT-PCR) PMID:22300786
- tuba8l2: (Adult, RT-PCR) PMID:35532311
- wnt5a: (Adult, RT-PCR) PMID:30242697
- wnt8a: (Adult, RNA in situ) PMID:32702011
- wwtr1: (Adult, RNA in situ) PMID:30608921
- zgc:113210: (Adult, RNA in situ) PMID:19693699
- zp2.1 (zona pellucida glycoprotein 2, tandem duplicate 1): (Adult, RNA in situ) PMID:16481590
- zp3: (Adult, RNA in situ) PMID:16481590

Further genes annotated to more specific terms (91):
- adad1 (adenosine deaminase domain containing 1 (testis-specific))
- adam8b (ADAM metallopeptidase domain 8b)
- adamts1 (ADAM metallopeptidase with thrombospondin type 1 motif, 1)
- ambra1a (autophagy and beclin 1 regulator 1a)
- ambra1b (autophagy and beclin 1 regulator 1b)
- amh (anti-Mullerian hormone)
- asz1 (ankyrin repeat, SAM and basic leucine zipper domain containing 1)
- bdnf (brain derived neurotrophic factor)
- bmpr2a (bone morphogenetic protein receptor type 2a)
- buc (bucky ball)
- ca15b (carbonic anhydrase 15b)
- calub (calumenin b)
- cdk21 (cyclin-dependent kinase 21)
- cdk4 (cyclin dependent kinase 4)
- cdk6 (cyclin dependent kinase 6)
- celf1 (cugbp, Elav-like family member 1)
- cnr1 (cannabinoid receptor 1)
- cpeb1b (cytoplasmic polyadenylation element binding protein 1b)
- ctnnb1 (catenin beta 1)
- ddx5 (DEAD-box helicase 5)
- e2f5 (E2F transcription factor 5)
- eef1a1a (eukaryotic translation elongation factor 1 alpha 1a)
- eif4e1b (eukaryotic translation initiation factor 4E family member 1B)
- esr2a (estrogen receptor 2a)
- ezh1 (enhancer of zeste 1 polycomb repressive complex 2 subunit)
- fanca (FA complementation group A)
- fancg (FA complementation group G)
- fancl (FA complementation group L)
- foxh1 (forkhead box H1)
- foxr1 (forkhead box R1)
- fshr (follicle stimulating hormone receptor)
- gatm (glycine amidinotransferase (L-arginine:glycine amidinotransferase))
- gnrhr4 (gonadotropin releasing hormone receptor 4)
- grip2a (glutamate receptor interacting protein 2a)
- h2af1al (H2A histone family member 1a like)
- h2ax (H2A.X variant histone)
- hemgn (hemogen)
- hsd17b1 (hydroxysteroid 17-beta dehydrogenase 1)
- hwa (huluwa)
- ifitm1 (interferon induced transmembrane protein 1)
- ifitm5 (interferon induced transmembrane protein 5)
- igf2bp3 (insulin like growth factor 2 mRNA binding protein 3)
- igfbp2a (insulin like growth factor binding protein 2a)
- insra (insulin receptor a)
- insrb (insulin receptor b)
- kif5ba (kinesin family member 5B, a)
- lhcgr (luteinizing hormone/choriogonadotropin receptor)
- lsm14b (LSM family member 14B)
- macf1a (microtubule actin crosslinking factor 1a)
- mapre1b (microtubule-associated protein, RP/EB family, member 1b)
- mc1r (melanocortin 1 receptor)
- mc4r (melanocortin 4 receptor)
- mir202 (microRNA 202)
- mmp2 (matrix metallopeptidase 2)
- mmp9 (matrix metallopeptidase 9)
- nfr (notochord formation related)
- ngfb (nerve growth factor b (beta polypeptide))
- npm2a (nucleophosmin/nucleoplasmin, 2a)
- npvf (neuropeptide VF precursor)
- ntrk1 (neurotrophic tyrosine kinase, receptor, type 1)
- org (oogenesis-related gene)
- paqr7b (progestin and adipoQ receptor family member VII, b)
- paqr8 (progestin and adipoQ receptor family member VIII)
- pcgf1 (polycomb group ring finger 1)
- pcgf5a (polycomb group ring finger 5a)
- pcgf5b (polycomb group ring finger 5b)
- piwil2 (piwi-like RNA-mediated gene silencing 2)
- pum1 (pumilio RNA-binding family member 1)
- pum2 (pumilio RNA-binding family member 2)
- pum3 (pumilio RNA-binding family member 3)
- rb1 (retinoblastoma 1)
- rbbp4 (retinoblastoma binding protein 4)
- rnf2 (ring finger protein 2)
- rspo1 (R-spondin 1)
- slbp2 (stem-loop binding protein 2)
- slc39a9 (solute carrier family 39 member 9)
- slc6a8 (solute carrier family 6 member 8)
- smc1b (structural maintenance of chromosomes 1B)
- socs1a (suppressor of cytokine signaling 1a)
- stau1 (staufen double-stranded RNA binding protein 1)
- sybu (syntabulin (syntaxin-interacting))
- tdrd1 (tudor domain containing 1)
- tefa (TEF transcription factor, PAR bZIP family member a)
- tsga10 (testis specific, 10)
- tubg1 (tubulin, gamma 1)
- unga (uracil DNA glycosylase a)
- vrtn (vertebrae development associated)
- vtg3 (vitellogenin 3, phosvitinless)
- zar1 (zygote arrest 1)
- zfyve26 (zinc finger, FYVE domain containing 26)
- znf711 (ZFX family zinc finger ZNF711)
